Transcription factor: SIX5 (SIX homeobox 5)
Species: Homo sapiens
Database: ChEA3, ARCHS4 co-expression library
Content: the 300 genes whose expression follows the factor's most closely across public RNA-seq samples

Co-expressed genes (300):
ERF, SCRIB, LZTS2, ATN1, SLC2A4RG, GLIS2, CNOT12, NACC1, PRR12, FKBP10, TRAF7, AKT1S1, SCAF1, FBXL19, ZNF219, MTA1, LAMB2, BCAR1, TNRC18, SLC4A2, TRIM28, INTS1, LAMA5, PLXNB2, PRKCSH,
INPPL1, CDC42EP1, SREBF1, LRP5, PTMS, SERPINH1, EPHB4, NCOR2, SH3GL1, MYO1C, OBSL1, NR2F6, AGRN, RECQL4, ABL1, DVL1, B4GALT2, ZNF598, BCL9L, NECTIN2, U2AF2, PRRC2A, CIC, SYDE1, CASKIN2,
TEAD3, CPSF1, COL18A1, NFATC4, PTPRF, ACTN4, NHSL3, LTBP4, BAG6, MLLT1, LRFN4, FOXP4, BTBD2, STRN4, PTPN23, ARFGAP1, SACK1H, NELFB, HDGF, GIPC1, PTOV1, ZNF512B, SORBS3, CLUH, PPP1R16A,
PIK3R2, GANAB, CENPB, CD151, TEAD2, LMNB2, PPDPF, TMEM259, REPIN1, ZNF865, CHPF, MAZ, PAK4, SELENON, HNRNPUL1, WIZ, SF3A2, SOX12, DAG1, ZDHHC8, LTBP3, FSCN1, FBRSL1, ZNF358, MOGS,
RHBDF1, CDC42BPB, NME4, RABL6, TAOK2, ZNF768, TNS2, ADGRA2, NFE2L1, KDELR1, SLC12A4, CDH24, ZC3H7B, PLXNB1, PCNX3, UBALD1, INF2, GPC1, CEP170B, VARS1, OPLAH, CARM1, DAPK3, MGAT4B, HCFC1,
IRF2BP1, TRIP6, HNRNPL, RAB11FIP3, ADCY6, MARVELD1, DMPK, NOTCH3, EEF2, EPS8L2, BCAM, PTK7, MFGE8, FZD2, ZNF787, PCGF2, NLGN2, PKD1P1, TELO2, CHERP, FASN, SLC25A10, LLGL1, PTPA, ZNF205,
CAPNS1, NIBAN2, PTPRU, HDLBP, ANKRD52, RAI1, UBA1, AKT1, GOLGA2P7, TCF3, SNRNP70, ARHGEF17, MEGF8, HNRNPAB, SYMPK, CUL7, CDK16, PDLIM7, NFIC, FAM234A, PIEZO1, SMO, FGFRL1, NHERF2, NT5DC2,
RAVER1, ADAMTS7, MRC2, SEMA3F, USP5, LONP1, AP3D1, PYCR1, CAD, TSPAN4, ARHGDIA, MAP2K2, CD276, PLXNA1, RPL8, ADAM15, PPP1R26, EHD2, NEURL4, CAPN15, HES4, EIF4G1, POLRMT, EFS, ATXN2L,
IER5L, MXRA8, UBE2M, DVL3, TMEM184B, DAB2IP, RRBP1, ZNF629, PRPF19, ISOC2, DAZAP1, LMF2, EPN1, LSM14B, KDM5C, PKN3, PELP1, SKI, ATAD3A, PPP1R12C, SH3GLB2, EIF3C, NDST1, TSPAN9, P4HB,
PKDCC, P3H3, SSH3, ARHGAP39, TRAF4, SDF4, CIZ1, SLC39A7, PLOD1, MDFI, SREBF2, ULK1, TSC2, PLCB3, SCARF2, CHTF18, GALNT2, NUCB1, CRACR2B, HSF1, GCN1, ILF3, RPL7A, SHC1, RPS2,
LSR, MBD3, BSG, BOK, PPP1R14B, RFNG, DUS1L, KIRREL1, SLC1A5, SNRPA, AMOTL2, KIF1C, HMGA1, SETD1A, MAFK, GTF3C1, TAF6, UPF1, EFNB1, RPL13, VWA1, SMARCA4, SNX33, DBN1, SMG5,
COL5A1, AP1S1, DVL2, PSMD3, IRAK1, GRINA, MIDN, DDR1, TKT, NCLN, B4GALNT4, MAP3K6, MAST2, FLNA, FGFR1, BMP1, KMT2B, MMP15, SLC38A10, GNB2, SZRD1, PKMYT1, KAZALD1, RAB1B, TMEM132A
